# Optic Atrophy

Organism: Homo sapiens
Source: PanelApp Australia gene panels (green: diagnostic grade; amber: borderline; red: low evidence)

This panel was developed and is maintained by VCGS and RMH and contains genes associated with isolated and complex optic atrophy.

Genes on the panel (80):
- TIMM8A (translocase of inner mitochondrial membrane 8A): amber, (x-linked; Mohr-Tranebjaerg syndrome (MIM#304700)) PMID:31903733 PMID:30634948
- MT-TH (mitochondrially encoded tRNA histidine): green, (mitochondrial; Mitochondrial disease (MONDO:0044970), MT-TH-related) PMID:12682337 PMID:14967777
- AP3B2 (adaptor related protein complex 3 subunit beta 2): green, (biallelic; Early-onset epileptic encephalopathy with optic atrophy, MIM#617276) PMID:27889060
- SUPV3L1 (Suv3 like RNA helicase): green, (biallelic; Mitochondrial disease, MONDO:0044970, SUPV3L1-related) PMID:39596606 PMID:35023579
- HIKESHI (heat shock protein nuclear import factor hikeshi): green, (biallelic; Leukodystrophy, hypomyelinating, 13, MIM#	616881) PMID:34111619 PMID:26545878
- MT-ND3 (mitochondrially encoded NADH dehydrogenase 3): green, (mitochondrial; Mitochondrial disease (MONDO:0044970), MT-ND3-related) PMID:1928099 PMID:14705112
- UBA5 (ubiquitin like modifier activating enzyme 5): red, (biallelic; Epileptic encephalopathy, early infantile, 44 (MIM#617132)) PMID:28965491 PMID:27545674
- PLAA (phospholipase A2 activating protein): amber, (biallelic; Neurodevelopmental disorder with progressive microcephaly, spasticity, and brain anomalies (MIM#617527)) PMID:28413018 PMID:28007986
- SLC24A1 (solute carrier family 24 member 1): red, (biallelic; Night blindness, congenital stationary (complete), 1D, autosomal recessive; 613830) PMID:26822852 PMID:20850105
- NR2F1 (nuclear receptor subfamily 2 group F member 1): green, (monoallelic; Bosch-Boonstra-Schaaf optic atrophy syndrome, MIM# 615722) PMID:32275123
- WFS1 (wolframin ER transmembrane glycoprotein): green, (both monoallelic and biallelic; Wolfram syndrome 1, autosomal recessive, MIM# 222300; Wolfram-like syndrome, autosomal dominant, MIM#614296)
- MFF (mitochondrial fission factor): green, (biallelic; Encephalopathy due to defective mitochondrial and peroxisomal fission 2) PMID:22499341
- AUH (AU RNA binding methylglutaconyl-CoA hydratase): amber, (biallelic; 3-methylglutaconic aciduria, type I, MIM# 250950) PMID:20855850 PMID:30143805
- PPIB (peptidylprolyl isomerase B): amber, (monoallelic; Optic atrophy (MONDO:0003608), PPIB-related) PMID:41045073
- DNAJC30 (DnaJ heat shock protein family (Hsp40) member C30): green, (biallelic; Leber Hereditary Optic Neuropathy, MIM#619382) PMID:33465056
- ZDHHC16 (zDHHC palmitoyltransferase 16): amber, (biallelic; neurodevelopmental disorder MONDO:0700092, ZDHHC16-related) PMID:39313616
- NBAS (NBAS subunit of NRZ tethering complex): green, (biallelic; Short stature, optic nerve atrophy, and Pelger-Huet anomaly) PMID:26286438
- OPA1 (OPA1 mitochondrial dynamin like GTPase): green, (both monoallelic and biallelic; OPA1-related optic atrophy with or without extraocular features, MONDO:0800181)
- CISD2 (CDGSH iron sulfur domain 2): green, (biallelic; Wolfram syndrome 2, MIM#604928) PMID:19451219 PMID:25056293
- MT-CO1 (mitochondrially encoded cytochrome c oxidase I): green, (mitochondrial; Mitochondrial respiratory chain complex deficiency, MONDO:0000066, MT-CO1-related) PMID:30743023 PMID:39460813
- MT-ND5 (mitochondrially encoded NADH dehydrogenase 5): green, (mitochondrial; Mitochondrial disease (MONDO:0044970), MT-ND5-related) PMID:17400793 PMID:11938446
- BORCS8 (BLOC-1 related complex subunit 8): green, (biallelic; Neurodegeneration, infantile-onset, with optic atrophy and brain abnormalities, MIM# 620987) PMID:38128568
- PDXK (pyridoxal kinase): green, (biallelic; Axonal polyneuropathy; optic atrophy) PMID:32522499 PMID:31187503
- MT-TG (mitochondrially encoded tRNA glycine): green, (mitochondrial; Mitochondrial disease (MONDO:0044970), MT-TG-related) PMID:8079988 PMID:9199564
- MT-TW (mitochondrially encoded tRNA tryptophan): green, (mitochondrial; Mitochondrial disease (MONDO:0044970), MT-TW-related) PMID:7695240 PMID:9266739
- SSBP1 (single stranded DNA binding protein 1): green, (both monoallelic and biallelic; Optic atrophy with or without extraocular phenotypes; Optic atrophy-13 with retinal and foveal abnormalities, MIM#165510) PMID:31298765 PMID:31479473
- MT-ND4L (mitochondrially encoded NADH 4L dehydrogenase): amber, (mitochondrial; Mitochondrial disease (MONDO:0044970), MT-ND4L-related) PMID:8680405 PMID:11935318
- POLG (DNA polymerase gamma, catalytic subunit): amber, (biallelic; Mitochondrial DNA depletion syndrome 4A (Alpers type) 203700; Mitochondrial DNA depletion syndrome 4B (MNGIE type) 613662) PMID:31613174 PMID:20142534
- SLC27A3 (solute carrier family 27 member 3): red, (biallelic; Inherited neurodegenerative disorder, MONDO:0024237, SLC27A3-related)
- CCDC88A (coiled-coil and HOOK domain protein 88A): amber, (biallelic; PEHO syndrome-like, MIM#617507) PMID:26917597 PMID:30392057
- PDSS1 (decaprenyl diphosphate synthase subunit 1): amber, (biallelic; Coenzyme Q10 deficiency, primary, 2, MIM#	614651) PMID:33285023
- MIR204 (microRNA 204): red, (monoallelic; Retinal dystrophy and iris coloboma with or without cataract (MIM#616722)) PMID:26056285 PMID:37321975
- BLOC1S1 (biogenesis of lysosomal organelles complex 1 subunit 1): green, (biallelic; Neurodevelopmental disorder (MONDO:0700092), BLOC1S1-related) PMID:33875846 PMID:41887224
- KLC2 (kinesin light chain 2): green, (biallelic; Spastic paraplegia, optic atrophy, and neuropathy MIM#609541) PMID:26385635
- BORCS5 (BLOC-1 related complex subunit 5): green, (biallelic; Lysosomal storage disease, MONDO:0002561, BORCS5-related) PMID:40385417
- TMEM126A (transmembrane protein 126A): green, (biallelic; Optic atrophy 7, MIM# 612989; MONDO:0013069) PMID:19327736 PMID:20405026
- ATG7 (autophagy related 7): green, (biallelic; Spinocerebellar ataxia, SCAR31, MIM#619422) PMID:34161705
- MT-ND1 (mitochondrially encoded NADH dehydrogenase 1): green, (mitochondrial; Mitochondrial respiratory chain complex deficiency, MONDO:0000066, MT-ND1-related) PMID:39147111 PMID:36717040
- PBX1 (PBX homeobox 1): red, (monoallelic; Congenital anomalies of kidney and urinary tract syndrome with or without hearing loss, abnormal ears, or developmental delay) PMID:29036646
- SLC25A46 (solute carrier family 25 member 46): green, (biallelic; Neuropathy, hereditary motor and sensory, type VIB (MIM#616505); Pontocerebellar hypoplasia, type 1E, MIM# 619303) PMID:26168012 PMID:28376086
- C19orf12 (chromosome 19 open reading frame 12): green, (both monoallelic and biallelic; ?Spastic paraplegia 43, autosomal recessive	61504; Neurodegeneration with brain iron accumulation 4 614298) PMID:21981780
- NDUFA12 (NADH:ubiquinone oxidoreductase subunit A12): green, (biallelic; isolated optic atrophy; MONDO:0003608)
- MFN2 (mitofusin 2): green, (both monoallelic and biallelic; Charcot-Marie-Tooth disease, axonal, type 2A2A, MIM# 609260; Charcot-Marie-Tooth disease, axonal, type 2A2B, MIM# 61708, Hereditary motor and sensory neuropathy)
- MT-ND6 (mitochondrially encoded NADH dehydrogenase 6): green, (mitochondrial; Mitochondrial disease (MONDO:0044970), MT-ND6-related) PMID:5576045 PMID:20019223
- TBCD (tubulin folding cofactor D): amber, (biallelic; Encephalopathy, progressive, early-onset, with brain atrophy and thin corpus callosum, MIM#617193) PMID:27666370 PMID:27666374
- FLVCR1 (FLVCR choline and heme transporter 1): green, (biallelic; neurodevelopmental disorder MONDO:0700092, FLVCR1-related) PMID:39306721
- MCAT (malonyl-CoA-acyl carrier protein transacylase): amber, (biallelic; Optic atrophy 15, MIM# 620583) PMID:33918393 PMID:31915829
- KIF5A (kinesin family member 5A): green, (monoallelic; myoclonus, intractable, neonatal MONDO:0014979; Leber hereditary optic neuropathy MONDO:0010788) PMID:35921593 PMID:27463701
- YME1L1 (YME1 like 1 ATPase): red, (biallelic; Optic atrophy 11 MIM#617302) PMID:27495975
- MT-TR (mitochondrially encoded tRNA arginine): green, (mitochondrial; mitochondrial disease (MONDO:0044970), MT-TR-related) PMID:15286228 PMID:17588757
- MECR (mitochondrial trans-2-enoyl-CoA reductase): green, (biallelic; Optic atrophy 16, MIM# 620629) PMID:27817865 PMID:31137067
- LETM1 (leucine zipper and EF-hand containing transmembrane protein 1): green, (biallelic; Childhood-onset neurodegeneration with multisystem involvement due to mitochondrial dysfunction (CONDMIM), MIM#620089) PMID:36055214
- DNM1L (dynamin 1L): green, (monoallelic; Optic atrophy 5 (MIM#610708)) PMID:28969390 PMID:30850373
- MT-TT (mitochondrially encoded tRNA threonine): green, (mitochondrial; Mitochondrial disease (MONDO:0044970), MT-TT-related) PMID:32083134 PMID:8769114
- MTRFR (mitochondrial translation release factor in rescue): green, (biallelic; Combined oxidative phosphorylation deficiency 7; Spastic paraplegia 55, autosomal recessive) PMID:20598281 PMID:23188110
- MIEF1 (mitochondrial elongation factor 1): red, (monoallelic; Optic atrophy 14 (MIM#620550)) PMID:33632269
- AFG3L2 (AFG3 like matrix AAA peptidase subunit 2): green, (monoallelic; Optic atrophy 12, MIM#	618977) PMID:29181157 PMID:26539208
- NDUFS3 (NADH:ubiquinone oxidoreductase core subunit S3): amber, (biallelic; Mitochondrial complex I deficiency, nuclear type 8 - MIM#618230) PMID:22499348 PMID:30140060
- FDXR (ferredoxin reductase): green, (biallelic; Auditory neuropathy and optic atrophy, MIM#617717) PMID:30250212 PMID:28965846
- ACO2 (aconitase 2): green, (both monoallelic and biallelic (but biallelic mutations cause a more severe disease form); Optic atrophy 9, MIM# 616289; Infantile cerebellar-retinal degeneration, MIM# 614559) PMID:25351951 PMID:22405087
- RTN4IP1 (reticulon 4 interacting protein 1): green, (biallelic; Optic atrophy 10 with or without ataxia, mental retardation, and seizures) PMID:31077085
- ANTXR1 (ANTXR cell adhesion molecule 1): green, (biallelic; GAPO syndrome, MIM# 230740) PMID:23602711 PMID:25045128
- MT-CO2 (mitochondrially encoded cytochrome c oxidase II): green, (mitochondrial; Mitochondrial respiratory chain complex deficiency, MONDO:0000066, MT-CO2-related) PMID:34325999 PMID:30315213
- SLC44A1 (solute carrier family 44 member 1): green, (biallelic; Childhood onset degeneration; progressive ataxia) PMID:31855247
- MTPAP (mitochondrial poly(A) polymerase): red, (biallelic; Spastic ataxia 4, autosomal recessive 613672) PMID:20970105
- SNF8 (SNF8 subunit of ESCRT-II): amber, (biallelic; Neurodevelopmental disorder plus optic atrophy, MIM# 620784) PMID:38423010
- PTCD3 (pentatricopeptide repeat domain 3): green, (biallelic; Combined oxidative phosphorylation deficiency-51, MIM#619057; Intellectual disability) PMID:30607703 PMID:19427859
- NDUFA7 (NADH:ubiquinone oxidoreductase subunit A7): red, (biallelic; Optic atrophy, MONDO:0003608, NDUFA7-related)
- ATAD3A (ATPase family AAA domain containing 3A): green, (monoallelic; Harel-Yoon syndrome, MIM#617183) PMID:27640307 PMID:28652416
- MT-TQ (mitochondrially encoded tRNA glutamine): amber, (mitochondrial; Mitochondrial disease (MONDO:0044970), MT-TQ-related) PMID:11171912 PMID:10996779
- SLC52A2 (solute carrier family 52 member 2): green, (biallelic; Brown-Vialetto-Van Laere syndrome 2) PMID:29961509
- ZNHIT3 (zinc finger HIT-type containing 3): green, (biallelic; PEHO syndrome, MIM# 260565) PMID:28335020 PMID:28335020
- MT-ND4 (mitochondrially encoded NADH dehydrogenase 4): green, (mitochondrial; Mitochondrial disease (MONDO:0044970), MT-ND4-related) PMID:12707444 PMID:16120329
- UCHL1 (ubiquitin C-terminal hydrolase L1): green, (both monoallelic and biallelic; Spastic paraplegia 79, autosomal recessive (MIM#615491)) PMID:29735986 PMID:28007905
- NDUFS1 (NADH:ubiquinone oxidoreductase core subunit S1): amber, (biallelic; Mitochondrial complex I deficiency, nuclear type 5, 618226) PMID:11349233 PMID:24952175
- OPA3 (outer mitochondrial membrane lipid metabolism regulator OPA3): green, (both monoallelic and biallelic (but biallelic mutations cause a more severe disease form); 3-methylglutaconic aciduria, type III (MGA3) (MIM#258501), AR; Optic atrophy 3 with cataract (MIM#165300), AD) PMID:25159689 PMID:31119193
- SPG7 (SPG7 matrix AAA peptidase subunit, paraplegin): green, (monoallelic; autosomal dominant optical atrophy) PMID:32548275
- NDUFS2 (NADH:ubiquinone oxidoreductase core subunit S2): green, (biallelic; Mitochondrial complex I deficiency, nuclear type 6 - MIM#618228; Leber hereditary optic neuropathy, autosomal recessive 2, MIM# 620569) PMID:28031252 PMID:31411514
- TIMM50 (translocase of inner mitochondrial membrane 50): amber, (biallelic; 3-methylglutaconic aciduria, type IX (MIM#617698)) PMID:27573165 PMID:31058414
- UFM1 (ubiquitin fold modifier 1): green, (biallelic; Leukodystrophy, hypomyelinating, 14, MIM# 617899) PMID:28931644 PMID:29868776

Parent terms: is a Ophthalmological disorders
